Set: 16565969-Table1
Species: Homo sapiens
Database: Harmonizome dataset GeneSigDB Published Gene Signatures
Study: PMID:16565969
Link: http://genesigdb.org/genesigdb/signaturedetail.jsp?signatureId=16565969-Table1
Set type: PubMedID
Association: gene-PubMedID associations by PubMedID of publication reporting gene signature
Measurement: association by data aggregation

Genes (28):
- PTS (6-pyruvoyltetrahydropterin synthase)
- SUN1 (Sad1 and UNC84 domain containing 1)
- COL4A1 (collagen type IV alpha 1 chain)
- SLC5A6 (solute carrier family 5 member 6)
- VAC14 (VAC14 component of PIKFYVE complex)
- AXL (AXL receptor tyrosine kinase)
- COL15A1 (collagen type XV alpha 1 chain)
- SYK (spleen associated tyrosine kinase)
- CCL11 (C-C motif chemokine ligand 11)
- AGTR1 (angiotensin II receptor type 1)
- LZTS1 (leucine zipper tumor suppressor 1)
- SPSB2 (splA/ryanodine receptor domain and SOCS box containing 2)
- STEAP4 (STEAP4 metalloreductase)
- WDR77 (WD repeat domain 77)
- BHLHE41 (basic helix-loop-helix family member e41)
- TSKU (tsukushi, small leucine rich proteoglycan)
- MID1 (midline 1)
- SLITRK5 (SLIT and NTRK like family member 5)
- UBA3 (ubiquitin like modifier activating enzyme 3)
- ZFYVE21 (zinc finger FYVE-type containing 21)
- PLVAP (plasmalemma vesicle associated protein)
- NUDT21 (nudix hydrolase 21)
- MARCHF3 (membrane associated ring-CH-type finger 3)
- RIT2 (Ras like without CAAX 2)
- RO60 (Ro60, Y RNA binding protein)
- RGS5 (regulator of G protein signaling 5)
- SAYSD1 (SAYSVFN motif domain containing 1)
- CYTL1 (cytokine like 1)
